L-valine transmembrane transporter activity
Rattus norvegicus, Gene Ontology annotations

Enables the transfer of L-valine from one side of a membrane to the other. L-valine is 2-amino-3-methylbutanoic acid.

Identifier: GO:0005304
Parent terms: is a neutral L-amino acid transmembrane transporter activity; is a L-amino acid transmembrane transporter activity; is a branched-chain amino acid transmembrane transporter activity
Aspect: molecular function
Evidence codes: IEA electronic annotation; ISO sequence orthology

Genes annotated directly (1):
- Slc43a1 (solute carrier family 43 member 1): enables, IEA; ISO
